Gene list: Infective cystitis
Species: Homo sapiens
Database: Enrichr library DisGeNET
Set type: genes associated with a disease
Resource: https://www.disgenet.org

Genes (18):
- ERBB2 (erb-b2 receptor tyrosine kinase 2)
- EMP1 (epithelial membrane protein 1)
- UPRT (uracil phosphoribosyltransferase homolog)
- TRPV4 (transient receptor potential cation channel subfamily V member 4)
- REG3G (regenerating family member 3 gamma)
- PTX3 (pentraxin 3)
- TP53 (tumor protein p53)
- RRM2 (ribonucleotide reductase regulatory subunit M2)
- HTRA1 (HtrA serine peptidase 1)
- SERPINE1 (serpin family E member 1)
- IL10 (interleukin 10)
- SERPINB2 (serpin family B member 2)
- RASSF1 (Ras association domain family member 1)
- AMBP (alpha-1-microglobulin/bikunin precursor)
- TAT (tyrosine aminotransferase)
- CDKN2A (cyclin dependent kinase inhibitor 2A)
- NFKB1 (nuclear factor kappa B subunit 1)
- CAMP (cathelicidin antimicrobial peptide)
